Structure: limiting ridge of stomach
Species: Mus musculus
Database: Alliance of Genome Resources curated wild-type expression
Identifier: EMAPA:37640
Parent terms: part of stomach
Aspect: anatomical structure

Genes expressed here (1):
- Mocs2 (molybdenum cofactor synthesis 2): (TS28, knock-in reporter) PMID:27138983
